zymogen granule membrane
Homo sapiens, Harmonizome dataset COMPARTMENTS Curated Protein Localization Evidence Scores

The lipid bilayer surrounding a zymogen granule. (Gene Ontology, GO_0042589)

Set type: cellular component
Association: protein-cellular component associations by integrating evidence from manual literature curation
Measurement: association by literature curation

Genes (9):
- CUZD1 (CUB and zona pellucida like domains 1)
- DMBT1 (deleted in malignant brain tumors 1)
- TMED2 (transmembrane p24 trafficking protein 2)
- TMED10 (transmembrane p24 trafficking protein 10)
- RAB27B (RAB27B, member RAS oncogene family)
- CLCA1 (chloride channel accessory 1)
- SCAMP1 (secretory carrier membrane protein 1)
- KCNQ1 (potassium voltage-gated channel subfamily Q member 1)
- ZG16 (zymogen granule protein 16)
